occupational asthma
Danio rerio, Alliance of Genome Resources disease annotations

An environmental induced asthma that is characterized by a variable airflow limitation due to exposure to inhaled irritants in the workplace.

Identifier: DOID:0080820
Synonyms: occupational asthmas
Parent terms: is a environmentally induced asthma; is a Occupational Diseases
Evidence codes: IEA electronic annotation

Associated genes (18):
- gc (GC vitamin D binding protein): marker via orthology, IEA based on GC (Hsa)
- mhc1uba (major histocompatibility complex class I UBA): implicated via orthology, IEA based on HLA-B (Hsa), HLA-E (Hsa)
- mhc1uma (major histocompatibility complex class I UMA): implicated via orthology, IEA based on HLA-B (Hsa), HLA-E (Hsa)
- mhc1zba (major histocompatibility complex class I ZBA): implicated via orthology, IEA based on HLA-B (Hsa), HLA-E (Hsa)
- mhc1zca (major histocompatibility complex class I ZCA): implicated via orthology, IEA based on HLA-B (Hsa), HLA-E (Hsa)
- mhc1zda (major histocompatibility complex class I ZDA): implicated via orthology, IEA based on HLA-B (Hsa), HLA-E (Hsa)
- mhc1zea (major histocompatibility complex class I ZEA): implicated via orthology, IEA based on HLA-B (Hsa), HLA-E (Hsa)
- mhc1zfa (major histocompatibility complex class I ZFA): implicated via orthology, IEA based on HLA-B (Hsa), HLA-E (Hsa)
- mhc1zja (major histocompatibility complex class I ZJA): implicated via orthology, IEA based on HLA-B (Hsa), HLA-E (Hsa)
- mhc2d8.45b1 (major histocompatibility complex class II d8.45b1): implicated via orthology, IEA based on HLA-DPB1 (Hsa)
- mhc2daa (major histocompatibility complex class II DAA gene): implicated via orthology, IEA based on HLA-DOA (Hsa)
- mhc2dab (major histocompatibility complex class II DAB gene): implicated via orthology, IEA based on HLA-DPB1 (Hsa)
- mhc2dbb (major histocompatibility complex class II DBB gene): implicated via orthology, IEA based on HLA-DPB1 (Hsa)
- mhc2dcb (major histocompatibility complex class II DCB gene): implicated via orthology, IEA based on HLA-DPB1 (Hsa)
- mhc2dga (major histocompatibility complex class II DGA gene): implicated via orthology, IEA based on HLA-DOA (Hsa)
- mhc2dgb (major histocompatibility complex class II DGB gene): implicated via orthology, IEA based on HLA-DPB1 (Hsa)
- si:busm1-194e12.8 (si:busm1-194e12.8): implicated via orthology, IEA based on HLA-DOA (Hsa)
- zgc:123107 (zgc:123107): implicated via orthology, IEA based on HLA-DOA (Hsa)
